Organism: Macaca mulatta
Source: Gene Ontology annotations
Aspect: biological process
Evidence codes: IBA biological aspect of ancestor

Genes annotated directly (1):
- KIFBP (kinesin family binding protein): involved in, IBA

Further genes annotated to more specific terms (7):
- C11H12orf57 (chromosome 11 C12orf57 homolog)
- DRAXIN (dorsal inhibitory axon guidance protein)
- EPHA4 (EPH receptor A4)
- NFIB (nuclear factor I B)
- PAFAH1B1 (platelet activating factor acetylhydrolase 1b regulatory subunit 1)
- SLIT2 (slit guidance ligand 2)
- SZT2 (SZT2 subunit of KICSTOR complex)

GO term: central nervous system projection neuron axonogenesis
Generation of a long process of a CNS neuron, that carries efferent (outgoing) action potentials from the cell body towards target cells in a different central nervous system region.
Identifier: GO:0021952
Parent terms: is a central nervous system neuron axonogenesis
Child terms with annotated genes: corpus callosum morphogenesis (3); corticospinal tract morphogenesis (2); anterior commissure morphogenesis (2)
